Organism: Homo sapiens
Source: ChEA3 tissue library, ovary
Content: genes co-expressed with the factor in samples of this tissue

Co-expressed genes (300):
PTBP1, FANCA, HBQ1, SRSF2, SAPCD2, FERMT2, RP11-326C3.16, HNRNPM, EPOP, CBARP, KHSRP, MAFA, RPP25, SIGMAR1, SMIM45, MED22, FZD9, PGBDF, CCR10, ELOVL4, FBP2, PAX9, CENPO, LMNB2, PKMYT1,
RP11-17M15.2, RPA1, KIF18B, SRRT, SCML2, CTD-2021A8.3, TEDC2, RP11-80H5.5, ITPKA, PRPS1, ZNRF2P1, FAM27B, EDC4, PDXP, PAQR4, MAP3K14, DLX2, TMEM89, TUBG1, DLX1, RRM2, CALML6, SIX1, RIPPLY2, TRBV26OR9-2,
HNRNPA1, NEMP1, WDR5, TBX2, LL0XNC01-240C2.1, ANKRD34A, RECQL4, GATA2, HNRNPAB, CDT1, HMG20B, ZMYND19, TUBB4B, PIMREG, UCK2, LINC00265-2P, RP11-250H24.2, HES6, PFN1, TYMS, C17orf100, TRIM65, PSMC3IP, SGTA, SYPL2,
HOXC10, SAE1, RBM17P4, TEX15, RNF126, EWSR1, FUS, ID3, XPO6, DDX12P, SF3A2, DDX39B, ZNF598, CTPS1, FAM168B, SMARCD1, RBPMS2, HGF, RNPS1, STUB1, TBX1, AFG3L1P, RSAD1, CEP85, RING1,
EIF5A, RABL6, ANTKMT, RP11-746P2.3, ADARB1, TSSK4, RNASEH1P2, IGF2BP1, PSME3, POLD1, MCTS2, H2AX, FSD1, PDF, CTD-2021A8.2, ADAM11, PRR14, PLPPR3, CSNK1G2, TPM2, RCC1, SRSF1, BSG, HNRNPA0, B4GALNT1,
STIP1, C9orf40, SGCZ, EEF2, PLK1, PNKP, TCOF1, RP11-666A1.4, RP11-578F21.10, SSRP1, NCLN, PGP, SMIM13, NLE1, PELP1, EZH2, NES, RP11-216L13.21, PREB, RP11-589M4.4, HSPA9P1, SPINDOC, PRPF8, ARMC9, PLPP7,
SLC39A3, BAGE5, MEIOB, HNRNPA1P16, PWP2, PPM1G, NT5C, CTD-2010I16.1, ENTR1, DHFR, GSTM3P1, RNF187, SNF8, RP11-392E22.5, TMEM185B, METAP1D, ZC3H18, PRC1, FAM220CP, MEX3D, ESPNL, PRR22, AC243734.1, NCAPG2, KHDRBS1,
DUX4L37, RP11-206L10.17, NME4, CDC6, VARS1, KPTN, RASGEF1C, SRP68, POGLUT3, CDCA7, SLC7A6, F8A3, NUDC, TROAP, DGCR8, NAE1, LIG1, FGD1, BAG6, ILF3, KCTD5, ERCC2, LONP1, ID1, SHC1,
SAC3D1, MLLT1, SNAPC2, MYO19, GEMIN4, PFN4, NKX2-5, MAT2A, UHRF1, INPP5E, PDLIM7, MSH5-SAPCD1, NPW, DHX33, PGPEP1L, C19orf73, RP11-573D15.1, CDC25A, TONSL, TRAIP, DDX11, MYO1C, NLGN2, AC006026.9, TWIST1,
ZWINT, FUBP3, TMEM259, DAZAP1, PARP1, RHOBTB3, CRTAP, VPS4A, AHRR, CDC45, QSOX2, PRDM13, DCUN1D5, TMEM52, DUX4L50, KIF22, Z69890.1, GMNN, MPRIP, DOT1L, CEP131, PAQR6, CDH24, ACOT7, FLYWCH2,
CNFN, BRSK2, ARHGDIA, HNRNPA1P8, SLC4A2, NFKBIL1, HIRA, CS, BRD2, SLC25A10, RP11-89K11.1, PA2G4, PRRC2A, FANCI, RPL23AP20, NAP1L3, SENP3, CDK2, RFLNB, DUS1L, SMPD4, SLC25A39, KLHL17, RNASEH1P1, LA16C-306E5.2,
CLUH, MCM3, FAM156A, TOMM40, BUB1, DNMT1, TICRR, DDX43P3, H2AZ1, NPDC1, MSRB3, FOXN4, CCAR2, MAD2L2, AFG2B, EVA1B, NRARP, AL589743.1, AC104451.2, RP11-746P2.5, CIMAP1D, MRPL38, PTGES3L-AARSD1, TAF6L, SRM

Transcription factor: ISL2 (ISL LIM homeobox 2)
